epithelial recurrent erosion dystrophy
Xenopus tropicalis, Alliance of Genome Resources disease annotations

An epithelial and subepithelial dystrophy that is characterized by frequent painful recurrent corneal erosions, small gray anterior stromal flecks associated with larger focal gray-white disc-shaped, circular, or wreath-like lesions with central clarity.

Identifier: DOID:0070337
Synonyms: COL17A1; ERED; recurring hereditary corneal erosions
Parent terms: is a autosomal dominant disease; is a epithelial and subepithelial dystrophy
Evidence codes: IEA electronic annotation

Associated genes (1):
- col17a1 (collagen, type XVII, alpha 1): implicated via orthology, IEA based on COL17A1 (Hsa)
